Organism: Mus musculus
Source: Mouse Genome Informatics, Mammalian Phenotype annotations of single-gene genotypes

Genes whose perturbation gives this phenotype (5):
- Cd40 (CD40 antigen): Cd40<tm1Kik>/Cd40<tm1Kik> PMID:23027924
- Ltb (lymphotoxin B): Ltb/Tnf<tm1.1Dvk>/Ltb/Tnf<tm1.1Dvk> PMID:10586051
- Tnf (tumor necrosis factor): Ltb/Tnf<tm1.1Dvk>/Ltb/Tnf<tm1.1Dvk> PMID:10586051
- Bach2 (BTB and CNC homology, basic leucine zipper transcription factor 2): Bach2<tm1Igar>/Bach2<tm1Igar> PMID:15152264
- Batf (basic leucine zipper transcription factor, ATF-like): Batf<tm1.1Ejt>/Batf<tm1.1Ejt> PMID:20421391

Phenotype: absent germinal center B cells
absence of rapidly cycling mature B cells which have downregulated IgD expression and exhibit high levels of binding by peanut agglutinin (PNA), and are involved in T-dependent immune responses; germinal center B cells are found typically in the germinal centers of lymph nodes and spleen
Identifier: MP:0008179
Synonyms: absent germinal centre B cells
Parent terms: is a decreased germinal center B cell number
